Organism: Homo sapiens
Source: Harmonizome dataset GO Molecular Function Annotations
Set type: molecular function
Association: gene-molecular function associations from curated gene annotations
Measurement: association by literature curation

Genes (12):
CYB561 CYBRD1 DLD FRRS1 GSR MTRR STEAP1 STEAP1B STEAP2 STEAP3 STEAP4 TXNRD2

Gene set: oxidoreductase activity, oxidizing metal ions, nad or nadp as acceptor
Catalysis of an oxidation-reduction in which the oxidation state of metal ion is altered and NAD+ or NADP+ acts as an electron acceptor. (Gene Ontology, GO_0016723)
Link: http://amigo.geneontology.org/amigo/term/GO:0016723
